regulation of nuclear division
Canis lupus familiaris, Gene Ontology annotations

Any process that modulates the frequency, rate or extent of nuclear division, the partitioning of the nucleus and its genetic information.

Identifier: GO:0051783
Parent terms: is a regulation of organelle organization
Regulates: regulates nuclear division
Child terms with annotated genes: regulation of mitotic nuclear division (69); regulation of meiotic nuclear division (16); negative regulation of nuclear division (36); positive regulation of nuclear division (30)
Aspect: biological process
Evidence codes: IEA electronic annotation

Genes annotated directly (1):
- MAD2L1 (mitotic arrest deficient 2 like 1): involved in, IEA

Further genes annotated to more specific terms (80):
- CCDC8 (coiled-coil domain containing 8)
- IL1B (interleukin 1 beta)
- ZWINT (ZW10 interacting kinetochore protein)
- BORA (BORA aurora kinase A activator)
- BUB1 (BUB1 mitotic checkpoint serine/threonine kinase)
- PDXP (pyridoxal phosphatase)
- ANAPC7 (anaphase promoting complex subunit 7)
- DMRT1 (doublesex and mab-3 related transcription factor 1)
- ZW10 (zw10 kinetochore protein)
- FBXO5 (F-box protein 5)
- FBXW5 (F-box and WD repeat domain containing 5)
- MEIOSIN (meiosis initiator)
- EPGN (epithelial mitogen)
- EREG (epiregulin)
- BTC (betacellulin)
- PDGFB (platelet derived growth factor subunit B)
- WEE2 (WEE2 oocyte meiosis inhibiting kinase)
- CDC16 (cell division cycle 16)
- NDC80 (NDC80 kinetochore complex component)
- EGF (epidermal growth factor)
- PLK1 (polo like kinase 1)
- LOC100686099 (zinc finger protein 84)
- ZWILCH (zwilch kinetochore protein)
- TRIP13 (thyroid hormone receptor interactor 13)
- NANOS2 (nanos C2HC-type zinc finger 2)
- NPR2 (natriuretic peptide receptor 2)
- INS (insulin)
- SKA3 (spindle and kinetochore associated complex subunit 3)
- GEN1 (GEN1 Holliday junction 5' flap endonuclease)
- TOM1L1 (target of myb1 like 1 membrane trafficking protein)
- CDC20 (cell division cycle 20)
- CD28 (CD28 molecule)
- ZNF207 (zinc finger protein 207)
- NUP62 (nucleoporin 62)
- TEX14 (testis expressed 14, intercellular bridge forming factor)
- CDCA2 (cell division cycle associated 2)
- PSMA8 (proteasome 20S subunit alpha 8)
- ANAPC15 (anaphase promoting complex subunit 15)
- CDC23 (cell division cycle 23)
- BMP7 (bone morphogenetic protein 7)
- IK (IK cytokine)
- CUL9 (cullin 9)
- RAD1 (RAD1 checkpoint DNA exonuclease)
- SPDL1 (spindle apparatus coiled-coil protein 1)
- USP44 (ubiquitin specific peptidase 44)
- CDK5RAP2 (CDK5 regulatory subunit associated protein 2)
- BMP4 (bone morphogenetic protein 4)
- PDGFRB (platelet derived growth factor receptor beta)
- NME6 (NME/NM23 nucleoside diphosphate kinase 6)
- TGFA (transforming growth factor alpha)
- HASPIN (histone H3 associated protein kinase)
- IGF2 (insulin like growth factor 2)
- A0A8I3P4A2
- LRP5 (LDL receptor related protein 5)
- LCMT1 (leucine carboxyl methyltransferase 1)
- LOC100687713 (BUB3-interacting and GLEBS motif-containing protein ZNF207)
- OBSL1 (obscurin like cytoskeletal adaptor 1)
- BUB1B (BUB1 mitotic checkpoint serine/threonine kinase B)
- MAD2L1BP (MAD2L1 binding protein)
- TTK (TTK protein kinase)
- KLHL22 (kelch like family member 22)
- HORMAD2 (HORMA domain containing 2)
- TPR (translocated promoter region, nuclear basket protein)
- XRCC3 (X-ray repair cross complementing 3)
- KNTC1 (kinetochore associated 1)
- FBXO43 (F-box protein 43)
- RAD21 (RAD21 cohesin complex component)
- OOEP (oocyte expressed protein)
- MAD1L1 (mitotic arrest deficient 1 like 1)
- EDN1 (endothelin 1)
- LOC100684931
- ANAPC5 (anaphase promoting complex subunit 5)
- MKI67 (marker of proliferation Ki-67)
- STRA8 (stimulated by retinoic acid 8)
- ANAPC11 (anaphase promoting complex subunit 11)
- CUL7 (cullin 7)
- ZNF467 (zinc finger protein 467)
- BIRC5 (baculoviral IAP repeat containing 5)
- HORMAD1 (HORMA domain containing 1)
- ATM (ATM serine/threonine kinase)
